SPTAN1
Homo sapiens, miEAA, NPInter mature

microRNAs (19):
- hsa-miR-93-3p
- hsa-miR-1257
- hsa-miR-3118
- hsa-miR-101-3p
- hsa-miR-1272
- hsa-miR-205-5p
- hsa-miR-758-3p
- hsa-miR-1298-5p
- hsa-miR-1226-3p
- hsa-miR-331-3p
- hsa-miR-29b-2-5p
- hsa-miR-134-5p
- hsa-miR-184
- hsa-miR-125b-1-3p
- hsa-miR-29a-3p
- hsa-miR-1264
- hsa-miR-128-3p
- hsa-miR-767-3p
- hsa-miR-29c-3p
